Organism: Rattus norvegicus
Source: Alliance of Genome Resources disease annotations
Evidence codes: IEA electronic annotation

Associated genes (1):
- Sohlh1 (spermatogenesis and oogenesis specific basic helix-loop-helix 1): implicated via orthology, IEA based on SOHLH1 (Hsa)

Disease: ovarian dysgenesis 5
A 46 XX gonadal dysgenesis that has material basis in homozygous mutation in the SOHLH1 gene on chromosome 9q34.
Identifier: DOID:0080497
Synonyms: ODG5
Parent terms: is a autosomal recessive disease; is a 46 XX gonadal dysgenesis
